Organism: Rattus norvegicus
Source: miEAA, miRBase Seed family mature

microRNAs (1):
rno-miR-3576

microRNA set: CACACCA
